GO term: nitric-oxide synthase complex
Species: Rattus norvegicus
Database: Gene Ontology annotations
Description: A protein complex which is capable of nitric-oxide synthase activity.
Identifier: GO:1903958
Parent terms: is a oxidoreductase complex
Aspect: cellular component
Evidence codes: IEA electronic annotation; ISO sequence orthology

Genes annotated directly (3):
- Cyb5b (cytochrome b5 type B): part of, ISO
- Mtarc1 (mitochondrial amidoxime reducing component 1): part of, IEA; ISO
- Cyb5r3 (cytochrome b5 reductase 3): part of, ISO
